Organism: Caenorhabditis elegans
Source: WormEnrichr library Anatomic Associations WormBase 2018
Set type: genes associated with an anatomical structure

Genes (16):
cki-1, cye-1, nhr-168, scc-1, daf-3, ceh-16, egl-18, cdh-3, nhr-25, dpy-19, ceh-20, lin-22, rnt-1, cam-1, plx-1, peb-1

Gene set: V2R(WBbt:0004900)
